Organism: Homo sapiens
Source: Probes & Drugs

Targets (9):
- BLM (BLM RecQ like helicase): biochemical pActivity 4.45
- MAPK1 (mitogen-activated protein kinase 1): biochemical pActivity 4.6
- LMNA (lamin A/C): biochemical pActivity 5.35
- NPSR1 (neuropeptide S receptor 1): biochemical pActivity 5.0
- GMNN (geminin DNA replication inhibitor): biochemical pActivity 5.5
- FTL (ferritin light chain): biochemical pActivity 4.9
- MAPT (microtubule associated protein tau): biochemical pActivity 4.55
- KMT2A (lysine methyltransferase 2A): biochemical pActivity 4.6
- MEN1 (menin 1): biochemical pActivity 4.6

Compound: PD015128
